Gene set: 19549311-SuppTable5
Species: Homo sapiens
Database: Harmonizome dataset GeneSigDB Published Gene Signatures
Study: PMID:19549311
Link: http://genesigdb.org/genesigdb/signaturedetail.jsp?signatureId=19549311-SuppTable5
Set type: PubMedID
Association: gene-PubMedID associations by PubMedID of publication reporting gene signature
Measurement: association by data aggregation

Genes (12):
HOXA5 TM4SF1 SELENOP SCHIP1 HGF HOPX ADRB1 VOPP1 PALM2AKAP2 TNS3 FAM30A MEIS1
